# increased sarcoma incidence

Organism: Mus musculus (genes given as human orthologs)
Source: Harmonizome dataset MPO Gene-Phenotype Associations
Set type: phenotype
Association: gene-phenotype associations from phenotyping studies of knockout mice
Measurement: association by various assays depending on phenotype

greater than the expected number of a connective tissue neoplasm associated with the proliferation of embryonically-derived mesodermal cells, occurring in a specific population in a given time period (Mammalian Phenotype Ontology, MP_0002032)

Genes (81):
- STK4 (serine/threonine kinase 4)
- PRDX1 (peroxiredoxin 1)
- CDKN2A (cyclin dependent kinase inhibitor 2A)
- MMP8 (matrix metallopeptidase 8)
- CREBBP (CREB binding lysine acetyltransferase)
- MET (MET proto-oncogene, receptor tyrosine kinase)
- E2F1 (E2F transcription factor 1)
- ATAD5 (ATPase family AAA domain containing 5)
- FEN1 (flap structure-specific endonuclease 1)
- STAG1 (STAG1 cohesin complex component)
- PSMB9 (proteasome 20S subunit beta 9)
- MDM2 (MDM2 proto-oncogene)
- TSC1 (TSC complex subunit 1)
- PRF1 (perforin 1)
- HIC1 (HIC ZBTB transcriptional repressor 1)
- FBXO4 (F-box protein 4)
- SAV1 (salvador family WW domain containing protein 1)
- CDKN2C (cyclin dependent kinase inhibitor 2C)
- TUSC2 (tumor suppressor 2, mitochondrial calcium regulator)
- SPTBN1 (spectrin beta, non-erythrocytic 1)
- FASLG (Fas ligand)
- CDKN1A (cyclin dependent kinase inhibitor 1A)
- LZTS1 (leucine zipper tumor suppressor 1)
- TP73 (tumor protein p73)
- CYTIP (cytohesin 1 interacting protein)
- GPX7 (glutathione peroxidase 7)
- FOXN1 (forkhead box N1)
- TP63 (tumor protein p63)
- SMARCB1 (SWI/SNF related BAF chromatin remodeling complex subunit B1)
- ING2 (inhibitor of growth family member 2)
- COP1 (COP1 E3 ubiquitin ligase)
- WWOX (WW domain containing oxidoreductase)
- NF1 (neurofibromin 1)
- TSC2 (TSC complex subunit 2)
- MIF (macrophage migration inhibitory factor)
- CDKN2B (cyclin dependent kinase inhibitor 2B)
- APEX1 (apurinic/apyrimidinic endodeoxyribonuclease 1)
- TRIM62 (tripartite motif containing 62)
- TNK1 (tyrosine kinase non receptor 1)
- PTCH1 (patched 1)
- PMS2 (PMS1 homolog 2, mismatch repair system component)
- DCLRE1A (DNA cross-link repair 1A)
- KRAS (KRas proto-oncogene, GTPase)
- WIF1 (Wnt inhibitory factor 1)
- S100A4 (S100 calcium binding protein A4)
- NF2 (NF2, moesin-ezrin-radixin like (MERLIN) tumor suppressor)
- RGPD1 (RANBP2 like and GRIP domain containing 1)
- PINX1 (PIN2 (TERF1) interacting telomerase inhibitor 1)
- CUL9 (cullin 9)
- ASXL1 (ASXL transcriptional regulator 1)
- HTATIP2 (HIV-1 Tat interactive protein 2)
- ARID4A (AT-rich interaction domain 4A)
- IFNG (interferon gamma)
- BUB1 (BUB1 mitotic checkpoint serine/threonine kinase)
- USP44 (ubiquitin specific peptidase 44)
- SLC29A3 (solute carrier family 29 member 3)
- RNF8 (ring finger protein 8)
- EXO1 (exonuclease 1)
- PLK3 (polo like kinase 3)
- SMURF2 (SMAD specific E3 ubiquitin protein ligase 2)
- POLD1 (DNA polymerase delta 1, catalytic subunit)
- RECQL4 (RecQ like helicase 4)
- MSH2 (mutS homolog 2)
- POLE (DNA polymerase epsilon, catalytic subunit)
- DGKD (diacylglycerol kinase delta)
- FOXO3 (forkhead box O3)
- PRKAR1A (protein kinase cAMP-dependent type I regulatory subunit alpha)
- PRDM2 (PR/SET domain 2)
- ATM (ATM serine/threonine kinase)
- ACTB (actin beta)
- TP53BP2 (tumor protein p53 binding protein 2)
- FLT3 (fms related receptor tyrosine kinase 3)
- TP53 (tumor protein p53)
- BECN1 (beclin 1)
- LATS1 (large tumor suppressor kinase 1)
- PLK1 (polo like kinase 1)
- DKC1 (dyskerin pseudouridine synthase 1)
- SSBP2 (single stranded DNA binding protein 2)
- MAD1L1 (mitotic arrest deficient 1 like 1)
- SRPX (sushi repeat containing protein X-linked)
- BUB1B (BUB1 mitotic checkpoint serine/threonine kinase B)

Link: http://www.informatics.jax.org/searches/Phat.cgi?id=MP:0002032
